P-type ion transporter activity
Arabidopsis thaliana, Gene Ontology annotations

Enables the transfer of a solute or solutes from one side of a membrane to the other according to the reaction: ATP + H2O = ADP + phosphate, to directly drive the transport of ions across a membrane. The reaction is characterized by the transient formation of a high-energy aspartyl-phosphoryl-enzyme intermediate.

Identifier: GO:0015662
Synonyms: ATPase activity, coupled to transmembrane movement of ions, phosphorylative mechanism; P-type ATPase activity
Parent terms: is a P-type transmembrane transporter activity
Child terms with annotated genes: P-type calcium transporter activity (16); P-type cadmium transporter activity (3); P-type proton-exporting transporter activity (12); P-type zinc transporter activity (3); P-type monovalent copper transporter activity (4)
Aspect: molecular function
Evidence codes: IEA electronic annotation; ISS sequence or structural similarity

Genes annotated directly (4):
- ECA2 (ER-type Ca2+-ATPase 2): enables, IEA
- ECA4 (endomembrane-type CA-ATPase 4): enables, IEA
- AHA10 (autoinhibited H[+]-ATPase isoform 10): enables, ISS PMID:7969026
- ECA1 (ER-type Ca2+-ATPase 1): enables, IEA

Further genes annotated to more specific terms (31):
ACA9, AT3G22910, AT4G11730, ACA2, ECA3, AT5G53010, ACA8, AT3G63380, PAA1, HMA2, HA11, HMA1, RAN1, PAA2, HA4, HA7, HMA5, ACA11, HA9, HA6, HA1, ACA4, HA8, HA5, HMA4,
AT5G36290, ACA7, ACA1, ACA10, HA3, HA2
